GOMF_PHOSPHOLIPID_SCRAMBLASE_ACTIVITY
Mus musculus, MSigDB 2026.2.Mm, GO molecular function

phospholipid scramblase activity

Exact source: GO:0017128

Members (24):
- Ano3 (anoctamin 3)
- Ano4 (anoctamin 4)
- Ano6 (anoctamin 6)
- Ano7 (anoctamin 7)
- Ano9 (anoctamin 9)
- Atg9a (autophagy related 9A)
- Atg9b (autophagy related 9B)
- Clptm1l (CLPTM1-like)
- Plscr1 (phospholipid scramblase 1)
- Plscr1l1 (phospholipid scramblase 1 like 1)
- Plscr2 (phospholipid scramblase 2)
- Plscr3 (phospholipid scramblase 3)
- Plscr4 (phospholipid scramblase 4)
- Plscr5 (phospholipid scramblase family, member 5)
- Serinc2 (serine incorporator 2)
- Serinc3 (serine incorporator 3)
- Serinc5 (serine incorporator 5)
- Tmem41b (transmembrane protein 41B)
- Tmem63b (transmembrane protein 63b)
- Vdac2 (voltage-dependent anion channel 2)
- Vmp1 (vacuole membrane protein 1)
- Xkr4 (XK related 4)
- Xkr8 (XK related 8)
- Xkr9 (XK related 9)
